Organism: Mus musculus
Source: Enrichr library MGI Mammalian Phenotype 2017
Set type: genes associated with a phenotype

Genes (13):
- Ap3d1 (adaptor-related protein complex 3, delta 1 subunit)
- Atg4b (autophagy related 4B, cysteine peptidase)
- Atg5 (autophagy related 5)
- Atp2b2 (ATPase, Ca++ transporting, plasma membrane 2)
- Atp6v0a4 (ATPase, H+ transporting, lysosomal V0 subunit A4)
- Cyba (cytochrome b-245, alpha polypeptide)
- Foxi1 (forkhead box I1)
- Lmx1a (LIM homeobox transcription factor 1 alpha)
- Nox3 (NADPH oxidase 3)
- Noxo1 (NADPH oxidase organizer 1)
- Otop1 (otopetrin 1)
- Scarb2 (scavenger receptor class B, member 2)
- Zeb1 (zinc finger E-box binding homeobox 1)

Set: MP:0002978 absent otoliths
